Relations of Homo sapiens CTSO in curated interaction databases, through Pathway Commons

CTSO interacts with AMZ2 (BioGRID) [PMID 26186194]; ATE1 (BioGRID) [PMID 33961781]; CST3 (BioGRID) [PMID 33961781]; CSTA (BioGRID) [PMID 33961781]; CSTB (BioGRID) [PMID 33961781]; DCAF6 (BioGRID) [PMID 33961781]; GRN (IntAct/BioGRID) [PMID 26186194, 28514442, 33961781]; KAT5 (IntAct) [PMID 32814053]; KNG1 (IntAct/BioGRID) [PMID 26186194, 28514442, 33961781]; LMO3 (IntAct) [PMID 32814053]; LNX1 (BioGRID) [PMID 22889411]; LYPLA1 (IntAct/BioGRID) [PMID 26186194, 28514442, 33961781]; MTFR1 (BioGRID) [PMID 33961781]; PGLYRP3 (BioGRID) [PMID 33961781]; PRKCA (IntAct) [PMID 32814053]; SETDB1 (IntAct) [PMID 32814053]; UBR1 (BioGRID) [PMID 33961781]; YWHAG (IntAct) [PMID 32814053].